# beta-ureidopropionase activity

Organism: Xenopus tropicalis
Source: Gene Ontology annotations
Aspect: molecular function
Evidence codes: IBA biological aspect of ancestor; IEA electronic annotation

Catalysis of the reaction: N-carbamoyl-beta-alanine + H2O = beta-alanine + CO2 + NH4+.

Genes annotated directly (1):
- upb1 (ureidopropionase, beta): enables, IEA; IBA

Identifier: GO:0003837
Parent terms: is a hydrolase activity, acting on carbon-nitrogen (but not peptide) bonds, in linear amides
